oculocutaneous albinism type VI
Homo sapiens, Rat Genome Database disease ontology annotations

An oculocutaneous albinism that has material basis in an autosomal recessive null mutation of the SLC24A5 gene on chromosome 15q21.1.

Identifier: DOID:0080614
Synonyms: OCA6; oculocutaneous albinism-6; OCULOCUTANEOUS ALBINISM TYPE 6; SLC24A5-RELATED CONDITION; SLC24A5-RELATED DISORDERS
Parent terms: is a Nonsyndromic Oculocutaneous Albinism
Child terms with annotated genes: Skin/Hair/Eye Pigmentation, Variation In, 4 (1)
Evidence codes: IAGP association of genotype and phenotype

Genes annotated directly (1):
- SLC24A5 (solute carrier family 24 member 5): IAGP from OMIM; IAGP from ClinVar PMID:28492532
